Organism: Rattus norvegicus
Source: Rat Genome Database disease ontology annotations
Evidence codes: ISO sequence orthology

Genes annotated directly (2):
- Ampd1: ISO from CTD PMID:10996775
- Ampd3: ISO from ClinVar PMID:25741868

Disease: Adenosine Monophosphate Deaminase Deficiency
Identifier: DOID:9007712
Parent terms: is a purine-pyrimidine metabolic disorder
Child terms with annotated genes: MYOPATHY DUE TO MYOADENYLATE DEAMINASE DEFICIENCY (1)
